Organism: Homo sapiens
Source: ChEA3 tissue library, innate immunity
Content: genes co-expressed with the factor in samples of this tissue

Co-expressed genes (300):
SMYD4, NIFKP4, IKZF3, RP11-451F14.1, OR7E59P, PCDHGB8P, HOGA1, ZBTB3, CSTL1, DDX18P1, PRLHR, RP11-29O13.1, UPK1B, NMUR1, KLK11, PCDHGA3, AK4P2, SCB-64M4.1, RP11-100G15.12, ETF1P2, CYP4A22, RAD17P2, PRSS29P, OR7A19P, AC016549.1,
RP4-631H13.6, PTTG1P1, RP11-117N2.2, RP11-91P24.3, AC130709.1, FNDC9, CHST4, HNRNPCP7, RP11-325L12.5, RP11-277I20.2, AC013399.3, RP3-465N24.5, RP11-373N22.4, BNIP3P8, RP11-144C15.1, AC011431.1, KATNBL1P3, FCF1P1, RP11-301G19.2, RP11-288C17.1, RP11-343C2.7, ZNF560, SSX2, ALB, RP4-809F18.1,
NPM1P11, SRSF9P1, LINC03042, SHLD2P3, RP11-277I20.3, HMGN1P35, RP11-835E18.4, CFAP107, BMP3, PHB1P3, RP11-208P4.1, OPN1SW, RP11-257K9.8, OR8S1, STMN1P1, EEF1DP4, RP11-760D2.13, VWA5B1, TBX6, KLF17, CYP4B1, MAB21L4, LYPD8, MYLK4, RPL12P44,
ZNF239, AC233755.1, ATF7, RP11-74C1.2, NOXRED1, ZNF726, CFHR1, RP4-701O16.5, OLFML1, AFP, CALM2P2, ABCA11P, DMKN, RPS15AP1, TYW5, CLUHP3, AC079199.2, RBM48, ACAP1, AP005901.1, SSX2B, SERBP1P3, GOLGA6L1, ZNF233, ARMC10P1,
RABIF, ABRAXAS1, SEC22A, SUN3, SAMD15, GPR26, SEMA4F, YWHAQP5, CYP27C1, MLIP, IMMP1L, RP1-228H13.1, CYP3A43, ACP7, ARL17B, NOSTRIN, MDM4, RP4-682C21.2, AC068044.1, RP11-570L14.1, ACTG1P9, TEX13C, MTERF1, FAM153CP, RAB40A,
SLC5A5, RP11-383G6.4, GDF5-AS1, CTB-167G5.6, HSP90AB7P, XXBAC-BPG181B23.6, CBX3P2, ZFP42, CTB-50L17.14, C1QTNF9, SLC26A8, RP11-823P9.3, BTNL9, OR7D2, TSGA13, DNAH2, ANKRD23, IQCF1, ALOX12P1, ASB4, CIBAR2, CFAP97D1, CD27, CCL28, CCDC196,
LCA5L, ZNF660, SPATA1, DEPDC5, SLC25A35, NLRP8, PHB1P9, ZC3H12B, CNGB1, ZNF141, SYCP1, CTD-2299E8.1, IL5RA, FAM9B, CTD-2349B8.1, MTCO3P21, AC002429.5, SNAP23, APOC4, BCAS1, GALNT4, CHCHD3P3, CTD-2026D20.3, CTD-2301A4.3, SLC2A11,
ANKUB1, RP11-128B16.5, PLEKHB1, ZNF699, ACTG1P20, TBCC, IRAG2, PON1, CEP57L1, TRMT10B, CHRM5, RP1-308E4.1, ZNF672, MYCBPAP, RP11-52B19.10, SLC22A11, CSRP3, NPIPB8, ABCA10, POC1B, HYKK, CABP4, MTFMT, SEC14L6, RP11-462B18.1,
DNAI7, GALR1, RPSAP74, EPPIN, LURAP1, USP8, ZNF90P3, PRAP1, C4BPB, TMBIM4, GSTM2, NVL, ZNF665, CASQ2, ANKRD49, VSTM4, CTC1, NOX4, ZNF273, CACNG2, FGD5P1, GRM6, ZNF490, GCFC2, CTD-2554C21.2,
SAXO5, TRIM69, PDE11A, SIMC1, KIR3DX1, AC009245.3, FUT5, AC008072.1, MTCO1P25, GLB1L3, UNGP1, MOBP, RP11-777J24.1, RWDD2B, SAXO6, TSPAN10, NPAP1, TRPM6, KIF6, CCDC83, ZNF429, RFX5, TAF1L, EFCAB11, AL365202.1,
RPS4XP2, ZNF492, MIOX, RP11-820K3.2, AC007040.11, CFAP221, FBXL18, PRDM5, FKBP9P1, SERPINA10, RTN4IP1, FCRL1, TCF23, EYS, TACR2, AC005086.3, TMEM213, POU2F3, TMEM40, INKA1, TRAPPC3L, UGT2A1, MYO15A, AC010468.1, FBXO48,
FBXO24, MYL12BP1, BRD3, KCNK3, FAM86B3P, PMCHL1, SLCO1A2, CARINH, RESF1, CA6, SBSPON, MTO1, INMT, POLR1HASP, AL353662.1, LINC02898, PROM2, ZNF99, TMEM105, C12orf60, USP9YP4, RP11-526D8.11, EFCAB6, RP11-307A17.2, RP13-130D24.1

Transcription factor: THAP6 (THAP domain containing 6)
